Organism: Homo sapiens
Source: Probes & Drugs

Targets (4):
- HTR1A (5-hydroxytryptamine receptor 1A): biochemical pActivity 5.99
- HTR2A (5-hydroxytryptamine receptor 2A): biochemical pActivity 6.24
- HTR2B (5-hydroxytryptamine receptor 2B): biochemical pActivity 6.24
- HTR2C (5-hydroxytryptamine receptor 2C): biochemical pActivity 6.24

Compound: PPTD
